# mmu-miR-6925-5p

Organism: Mus musculus
Source: DIANA-TarBase v9

Targets supported by HITS-CLIP (12):
Alkbh4 Atp6v1a Bcas2 Celf1 Ddx5 Hirip3 Ppil1 Rrm2 Tnrc6c Trip12 Zfp827 Zkscan1
